GO term: Mo-molybdopterin cofactor biosynthetic process
Species: Candida tropicalis MYA-3404
Database: Gene Ontology annotations
Description: The chemical reactions and pathways resulting in the formation of the Mo-molybdopterin cofactor, essential for the catalytic activity of some enzymes. The cofactor consists of a mononuclear molybdenum (Mo) ion coordinated by one or two molybdopterin ligands.
Identifier: GO:0006777
Synonyms: Mo-molybdopterin cofactor anabolism; Mo-molybdopterin cofactor biosynthesis; Mo-molybdopterin cofactor formation; Mo-molybdopterin cofactor synthesis; Moco biosynthesis; Moco biosynthetic process
Parent terms: is a Mo-molybdopterin cofactor metabolic process; is a molybdopterin cofactor biosynthetic process
Aspect: biological process
Evidence codes: IEA electronic annotation

Genes annotated directly (1):
- CTRG_02717 (uncharacterized protein): acts upstream of or within, IEA
